Term: semen
Species: Sus scrofa
Database: TISSUES (Jensen lab), knowledge channel; confidence from 1 to 5
Description: A viscid whitish fluid of the male reproductive tract consisting of spermatozoa suspended in secretions of accessory glands.
Identifier: BTO:0001230
Parent terms: part of male reproductive system
Child terms with annotated genes: seminal plasma (2); spermatozoon (5)
Aspect: BrendaTissueOBO

Genes annotated directly (1):
- LOC396905 (acrosin inhibitor): confidence 4, UniProtKB-RC

Further genes annotated to more specific terms (6):
AQN-1, MSMB, PSP-I, ACR, AWN, PRM1
